# Deposition Of New CENPA-containing Nucleosomes At Centromere R-HSA-606279

Organism: Homo sapiens
Source: Enrichr library Reactome 2022
Set type: genes taking part in a curated pathway
Resource: https://reactome.org/download-data

Genes (53):
- H2AC6 (H2A clustered histone 6)
- H2AB1 (H2A.B variant histone 1)
- H2BC9 (H2B clustered histone 9)
- H2AZ1 (H2A.Z variant histone 1)
- H2AC19 (H2A clustered histone 19)
- CENPS-CORT (CENPS-CORT readthrough)
- H2BC12L (H2B clustered histone 12 like)
- H2AC4 (H2A clustered histone 4)
- CENPM (centromere protein M)
- H2BC14 (H2B clustered histone 14)
- CENPT (centromere protein T)
- CENPW (centromere protein W)
- CENPN (centromere protein N)
- H2BC4 (H2B clustered histone 4)
- H2BC1 (H2B clustered histone 1)
- H2AC20 (H2A clustered histone 20)
- H2BC11 (H2B clustered histone 11)
- H4C15 (H4 clustered histone 15)
- RUVBL1 (RuvB like AAA ATPase 1)
- RBBP7 (RB binding protein 7, chromatin remodeling factor)
- CENPL (centromere protein L)
- CENPU (centromere protein U)
- CENPP (centromere protein P)
- CENPH (centromere protein H)
- NPM1 (nucleophosmin 1)
- SMARCA5 (SNF2 related chromatin remodeling ATPase 5)
- H2AX (H2A.X variant histone)
- CENPQ (centromere protein Q)
- H2AC14 (H2A clustered histone 14)
- H2BC12 (H2B clustered histone 12)
- CENPK (centromere protein K)
- H2BC3 (H2B clustered histone 3)
- H2BC5 (H2B clustered histone 5)
- H2AJ (H2A.J histone)
- H2AC7 (H2A clustered histone 7)
- HJURP (Holliday junction recognition protein)
- H2AZ2 (H2A.Z variant histone 2)
- RSF1 (remodeling and spacing factor 1)
- H2BC17 (H2B clustered histone 17)
- MIS18BP1 (MIS18 binding protein 1)
- H2BC13 (H2B clustered histone 13)
- H2BC21 (H2B clustered histone 21)
- KNL1 (kinetochore scaffold 1)
- ITGB3BP (integrin subunit beta 3 binding protein)
- CENPO (centromere protein O)
- CENPX (centromere protein X)
- MIS18A (MIS18 kinetochore protein A)
- H2BC15 (H2B clustered histone 15)
- OIP5 (Opa interacting protein 5)
- RBBP4 (RB binding protein 4, chromatin remodeling factor)
- H2BC26 (H2B clustered histone 26)
- CENPI (centromere protein I)
- CENPA (centromere protein A)
